DPPA4 (Homo sapiens): relations recorded in curated interaction databases

DPPA4 interacts with ACACB (BioGRID) [PMID 26687479]; ADD1 (IntAct/BioGRID) [PMID 26186194, 28514442, 33961781]; ADD2 (IntAct/BioGRID) [PMID 26186194, 28514442, 33961781]; ALOX12B (IntAct/BioGRID) [PMID 26186194, 28514442, 33961781]; ALOXE3 (IntAct/BioGRID) [PMID 26186194, 28514442, 33961781]; APOD (IntAct/BioGRID) [PMID 26186194, 28514442, 33961781]; ATG101 (BioGRID) [PMID 26687479]; BTBD2 (IntAct/BioGRID) [PMID 21900206]; CALML5 (BioGRID) [PMID 33961781]; CAVIN1 (BioGRID) [PMID 26687479]; CDAN1 (BioGRID) [PMID 26687479]; CEACAM21 (BioGRID) [PMID 33961781]; CIR1 (IntAct/BioGRID) [PMID 32296183]; CLIP1 (BioGRID) [PMID 26687479]; CLU (BioGRID) [PMID 26186194]; CRBN (BioGRID) [PMID 26687479]; CRK (IntAct/BioGRID/HPRD) [PMID 16189514, 26871637]; CUL4A (BioGRID) [PMID 26687479]; DDB1 (BioGRID) [PMID 26687479]; DPPA2 (IntAct/BioGRID/HPRD) [PMID 16189514, 26687479]; EAF1 (IntAct/BioGRID) [PMID 32296183]; ECM1 (IntAct/BioGRID) [PMID 28514442]; EDF1 (BioGRID) [PMID 26687479]; EIF4A2 (IntAct/BioGRID) [PMID 25416956]; ELOC (BioGRID) [PMID 26687479].
DPPA4 interacts with EMD (IntAct/BioGRID/HPRD) [PMID 16169070]; ERBB3 (BioGRID) [PMID 26687479]; ERCC8 (BioGRID) [PMID 26687479]; FHL3 (BioGRID) [PMID 26687479]; FLG (BioGRID) [PMID 33961781]; FOXR1 (IntAct/BioGRID) [PMID 32296183]; GAPDHS (BioGRID) [PMID 33961781]; GARIN3 (BioGRID) [PMID 26687479]; GATA4 (BioGRID) [PMID 35182466]; GMPPB (IntAct/BioGRID) [PMID 32296183]; GRAP (IntAct/BioGRID) [PMID 32296183]; GRB2 (IntAct/BioGRID) [PMID 25416956]; GSPT1 (BioGRID) [PMID 26687479]; GTF3C4 (BioGRID) [PMID 26687479]; GTPBP3 (IntAct/BioGRID) [PMID 32296183]; HAL (IntAct/BioGRID) [PMID 26186194, 28514442, 33961781]; HMGA1 (BioGRID) [PMID 26687479]; HRG (BioGRID) [PMID 26687479]; HTT (IntAct/BioGRID) [PMID 23275563]; HUWE1 (BioGRID) [PMID 26687479]; IBTK (BioGRID) [PMID 26687479]; ING4 (BioGRID) [PMID 26687479]; INO80B (IntAct/BioGRID) [PMID 32296183]; ITPR3 (BioGRID) [PMID 26687479]; IVL (BioGRID) [PMID 33961781].
DPPA4 interacts with KAT14 (IntAct/BioGRID) [PMID 32296183]; KIF11 (BioGRID) [PMID 26687479]; L1TD1 (IntAct) [PMID 25702638]; L3MBTL3 (IntAct/BioGRID) [PMID 26186194, 28514442, 33961781]; LDOC1 (IntAct/BioGRID/HPRD) [PMID 16189514, 25416956, 32296183]; LETMD1 (BioGRID) [PMID 26687479]; MAGOH (IntAct/BioGRID) [PMID 32296183]; MAP1LC3A (IntAct/BioGRID) [PMID 35044719]; MAP1LC3B (IntAct/BioGRID) [PMID 35044719]; MAPK6 (IntAct/BioGRID) [PMID 21900206]; MCM2 (BioGRID) [PMID 26687479]; MDC1 (BioGRID) [PMID 26687479]; MISP (IntAct/BioGRID) [PMID 32296183]; MMS19 (BioGRID) [PMID 33961781]; NAA50 (BioGRID) [PMID 26687479]; NACA (BioGRID) [PMID 26687479]; NBN (BioGRID) [PMID 26687479]; NCCRP1 (IntAct/BioGRID) [PMID 28514442]; NEDD9 (IntAct/BioGRID) [PMID 32296183]; NSF (BioGRID) [PMID 26687479]; NT5C3A (BioGRID) [PMID 33961781]; OSTF1 (BioGRID) [PMID 32296183]; PBRM1 (BioGRID) [PMID 26687479]; PCGF1 (BioGRID) [PMID 26687479]; PCLO (BioGRID) [PMID 26687479].
DPPA4 interacts with PCMT1 (BioGRID) [PMID 26687479]; PCMTD2 (BioGRID) [PMID 26687479]; PDAP1 (BioGRID) [PMID 26687479]; PDE6A (BioGRID) [PMID 26687479]; PLEKHF2 (IntAct/BioGRID) [PMID 21516116]; POF1B (BioGRID) [PMID 33961781]; POU5F1 (BioGRID) [PMID 26687479]; PPL (BioGRID) [PMID 33961781]; PRAM1 (BioGRID) [PMID 26687479]; PTPRO (IntAct/BioGRID) [PMID 21900206]; QARS1 (IntAct/BioGRID) [PMID 21900206]; RAB13 (BioGRID) [PMID 26687479]; RBM17 (BioGRID) [PMID 26687479]; RNASE7 (IntAct/BioGRID) [PMID 28514442]; RPGRIP1 (IntAct/BioGRID) [PMID 25416956]; RPS6KB1 (IntAct/BioGRID) [PMID 21900206]; RSL1D1 (BioGRID) [PMID 26687479]; S100A16 (BioGRID) [PMID 33961781]; S100A7A (BioGRID) [PMID 33961781]; SAMD1 (IntAct/BioGRID) [PMID 26186194, 28514442, 33961781]; SASS6 (BioGRID) [PMID 26687479]; SCAF11 (BioGRID) [PMID 26687479]; SDR9C7 (IntAct/BioGRID) [PMID 26186194, 28514442, 33961781]; SERPINB3 (BioGRID) [PMID 33961781]; SERPINB4 (BioGRID) [PMID 33961781].
DPPA4 interacts with SH3GL1 (IntAct/BioGRID/HPRD) [PMID 16169070, 21516116, 21900206, 25416956, 26186194, 26687479 and 3 more]; SH3GL2 (IntAct/BioGRID) [PMID 21900206]; SH3GL3 (IntAct/BioGRID/HPRD) [PMID 16169070]; SIPA1L2 (BioGRID) [PMID 26687479]; SMARCC2 (BioGRID) [PMID 26687479]; SNX18 (IntAct/BioGRID) [PMID 32296183]; SNX33 (IntAct/BioGRID) [PMID 32296183]; SNX9 (IntAct/BioGRID) [PMID 26186194, 28514442, 33961781]; SPANXN2 (IntAct/BioGRID) [PMID 32296183]; SPATA31G1 (BioGRID) [PMID 26687479]; SPECC1 (BioGRID) [PMID 26687479]; SPEN (BioGRID) [PMID 26687479]; SUZ12 (BioGRID) [PMID 26687479]; TCERG1 (BioGRID) [PMID 26687479]; TGM1 (IntAct/BioGRID) [PMID 26186194, 28514442, 33961781]; TIA1 (BioGRID) [PMID 26687479]; TIGD5 (IntAct/BioGRID) [PMID 26186194, 28514442, 33961781]; TLK1 (IntAct/BioGRID) [PMID 32296183]; TMTC1 (BioGRID) [PMID 26687479]; TNIP1 (IntAct/BioGRID) [PMID 32296183]; TOR3A (BioGRID) [PMID 26687479]; TP53BP1 (BioGRID) [PMID 26687479]; TREX2 (BioGRID) [PMID 33961781]; TRIM21 (BioGRID) [PMID 26687479]; TRIP13 (BioGRID) [PMID 26687479].
DPPA4 interacts with TUBGCP2 (BioGRID) [PMID 26687479]; TUBGCP3 (BioGRID) [PMID 26687479]; TXN (BioGRID) [PMID 26687479]; UBR5 (BioGRID) [PMID 26687479]; UBR7 (BioGRID) [PMID 29511261]; UPF1 (BioGRID) [PMID 26687479]; USP34 (BioGRID) [PMID 26687479]; USP42 (BioGRID) [PMID 26687479]; USP9X (BioGRID) [PMID 26687479]; VIM (IntAct/BioGRID/HPRD) [PMID 16169070]; ZBTB2 (BioGRID) [PMID 26687479]; ZGPAT (BioGRID) [PMID 26687479]; ZNF157 (BioGRID) [PMID 26687479]; ZNF467 (BioGRID) [PMID 26687479].